# angiotensin type I receptor activity

Organism: Danio rerio
Source: Gene Ontology annotations
Aspect: molecular function
Evidence codes: IEA electronic annotation

An angiotensin receptor activity that acts via Gq-mediated activation of phospholipase C followed by phosphoinositide hydrolysis and Ca2+ signaling, and may act via additional signaling mechanisms.

Genes annotated directly (2):
- agtr1a (angiotensin II receptor, type 1a): enables, IEA
- agtr1b (angiotensin II receptor, type 1b): enables, IEA

Identifier: GO:0001596
Synonyms: PLC-activating angiotensin receptor activity
Parent terms: is a angiotensin receptor activity
